Relations of Homo sapiens VIT in MSigDB transcription factor motif sets, through Pathway Commons

VIT has its expression controlled by BACH1; CDX2; CEBPB; FOXD1; FOXF2; FOXO4; FOXQ1; GATA6; HMGA1; IRF7; JUN; LEF1; PAX4; RFX1; SRF; STAT4; STAT5A; STAT6; TCF4; TEAD1.